Organism: Homo sapiens
Source: miEAA, GO Annotations indirect mature

microRNAs (40):
hsa-miR-1323, hsa-miR-1468-3p, hsa-miR-16-5p, hsa-miR-181c-3p, hsa-miR-19a-3p, hsa-miR-19b-3p, hsa-miR-20a-3p, hsa-miR-20a-5p, hsa-miR-2113, hsa-miR-2115-3p, hsa-miR-2116-5p, hsa-miR-217-5p, hsa-miR-22-5p, hsa-miR-335-5p, hsa-miR-383-5p, hsa-miR-4273, hsa-miR-4495, hsa-miR-4677-5p, hsa-miR-4772-5p, hsa-miR-548a-3p, hsa-miR-548aj-5p, hsa-miR-548ar-3p, hsa-miR-548av-3p, hsa-miR-548aw, hsa-miR-548az-3p,
hsa-miR-548c-3p, hsa-miR-548e-3p, hsa-miR-548f-3p, hsa-miR-548f-5p, hsa-miR-548g-5p, hsa-miR-548j-3p, hsa-miR-548o-3p, hsa-miR-548x-5p, hsa-miR-5582-3p, hsa-miR-6739-3p, hsa-miR-6782-5p, hsa-miR-6807-3p, hsa-miR-6881-5p, hsa-miR-7156-5p, hsa-miR-96-5p

microRNA set: adenylosuccinate synthase activity (GO:0004019)
